Organism: Homo sapiens
Source: Enrichr library DisGeNET
Set type: genes associated with a disease
Resource: https://www.disgenet.org

Genes (19):
ABL1, CASP8AP2, CEBPA, CSRP2, ETV6, FLT3, HLA-B, HLA-C, IGF2BP3, KIR2DS1, KIR3DL1, KIR3DS1, MLH1, MME, NGFR, PRAME, RUNX1, TP53, TPMT

Gene set: Leukaemia recurrent
